# palatal muscle

Organism: Mus musculus
Source: Alliance of Genome Resources curated wild-type expression
Aspect: anatomical structure

Genes expressed here (1):
- Myod1 (myogenic differentiation 1): (TS22, immunohistochemistry) PMID:28982687; (TS21, immunohistochemistry) PMID:28982687; 1 more

Further genes annotated to more specific terms (13):
- Gli1 (GLI-Kruppel family member GLI1)
- Axin2 (axin 2)
- Etv4 (ets variant 4)
- Ctnnb1 (catenin beta 1)
- Fgf10 (fibroblast growth factor 10)
- Pygm (muscle glycogen phosphorylase)
- Tmem14c (transmembrane protein 14C)
- Fgfr4 (fibroblast growth factor receptor 4)
- Casp3 (caspase 3)
- Fgfr2 (fibroblast growth factor receptor 2)
- Fgfr1 (fibroblast growth factor receptor 1)
- Etv5 (ets variant 5)
- Fgfr3 (fibroblast growth factor receptor 3)

Identifier: EMAPA:37929
Parent terms: part of soft palate
Child terms with annotated genes: palatoglossus (11); tensor veli palatini (12); levator veli palatini (12); palatopharyngeus (1)
